GO term: ribosomal small subunit assembly
Species: Mus musculus
Database: Gene Ontology annotations
Description: The aggregation, arrangement and bonding together of constituent RNAs and proteins to form the small ribosomal subunit.
Identifier: GO:0000028
Parent terms: is a protein-RNA complex assembly; part of ribosome assembly; part of ribosomal small subunit biogenesis
Child terms with annotated genes: cytosolic small ribosomal subunit assembly (3); mitochondrial small ribosomal subunit assembly (9)
Aspect: biological process
Evidence codes: IBA biological aspect of ancestor; IEA electronic annotation; ISO sequence orthology; ISS sequence or structural similarity; TAS traceable author statement

Genes annotated directly (13):
- Rrp7a (ribosomal RNA processing 7 homolog A): involved in, IBA
- Rps19 (ribosomal protein S19): involved in, ISO
- Pwp2 (PWP2 periodic tryptophan protein homolog (yeast)): involved in, IBA
- Fau (FAU ubiquitin like and ribosomal protein S30 fusion): involved in, ISO
- Rps15 (ribosomal protein S15): involved in, ISO; IEA
- Eral1 (Era like 12S mitochondrial rRNA chaperone 1): involved in, ISS; IBA; IEA; ISO
- Rps25 (ribosomal protein S25): involved in, IEA
- Rpsa (ribosomal protein SA): involved in, IBA; IEA
- Rps10 (ribosomal protein S10): involved in, IEA
- mt-Rnr1 (12S rRNA, mitochondrial): acts upstream of or within, TAS PMID:7332926
- Rps6 (ribosomal protein S6): involved in, ISO
- Rps28 (ribosomal protein S28): involved in, IBA
- Rps14 (ribosomal protein S14): involved in, ISS; IBA

Further genes annotated to more specific terms (11):
Noa1, Abt1, Tfb1m, Prkdc, Mettl17, Rcc1l, Xrcc5, Mettl15, Mcat, Rbfa, Nsun4
